# rno-miR-764-5p

Organism: Rattus norvegicus
Source: miRDB v6.0
Method: targets predicted by MirTarget, scored from 50 to 100; a score above 80 is most likely real

Predicted targets, score 80 to 90 (21):
Cdk14 Cd226 Lrrn1 Kcnd2 Slc6a1 Nampt Aacs Enpp6 Wdr44 Cxxc4 Zkscan8 Phf13 Kti12 Oxtr Bcl3 Usp9x Ap1s2 Proz Snta1 Shc1 Arf3

Predicted targets, score 90 to 100 (8):
- Arid4a (AT-rich interaction domain 4A)
- Bmal2 (basic helix-loop-helix ARNT like 2)
- Lrp4 (LDL receptor related protein 4)
- Mgat4c (MGAT4 family, member C)
- Ppp6c (protein phosphatase 6, catalytic subunit)
- Rassf2 (Ras association domain family member 2)
- Rhoq (ras homolog family member Q)
- Trir (telomerase RNA component interacting RNase)
